alkylbase DNA N-glycosylase activity
Gallus gallus, Gene Ontology annotations

Catalysis of the reaction: DNA with alkylated base + H2O = DNA with abasic site + alkylated base. This reaction is the hydrolysis of DNA by cleavage of the N-C1' glycosidic bond between the target damaged DNA base and the deoxyribose sugar to remove an alkylated base, leaving an apyrimidinic or apurinic site.

Identifier: GO:0003905
Synonyms: alkylbase DNA glycosidase activity; DNA-3-methyladenine glycosidase II activity
Parent terms: is a DNA N-glycosylase activity
Aspect: molecular function
Evidence codes: IEA electronic annotation

Genes annotated directly (1):
- MPG (N-methylpurine DNA glycosylase): enables, IEA
